# drug metabolic process

Organism: Mus musculus
Source: miEAA, miRPathDB GO Biological process mature

microRNAs (5):
- mmu-miR-764-3p
- mmu-miR-3062-5p
- mmu-miR-5124a
- mmu-miR-540-5p
- mmu-miR-133b-3p
